Drugs and their targets in the Therapeutic Target Database (DSigDB)
Organism: Homo sapiens

CHEMBL232476: inhibitor of OPRL1
CHEMBL232066: inhibitor of OPRL1
CHEMBL441930: inhibitor of OPRL1
CHEMBL428076: inhibitor of OPRL1
CHEMBL437601: inhibitor of OPRL1
CHEMBL265801: inhibitor of OPRL1
Orphanin FQ: inhibitor of OPRL1
CHEMBL427617: inhibitor of OPRL1
CHEMBL393675: inhibitor of OPRL1
CHEMBL390882: inhibitor of OPRL1
CHEMBL559130: inhibitor of OPRL1
CHEMBL271478: inhibitor of OPRL1
Ro 64-6198: agonist of OPRL1
CHEMBL436852: inhibitor of OPRL1
CHEMBL270394: inhibitor of OPRL1
CHEMBL437380: inhibitor of OPRL1
CHEMBL393985: inhibitor of OPRL1
CHEMBL414543: inhibitor of OPRL1
CHEMBL228690: inhibitor of OPRL1
CHEMBL230253: inhibitor of OPRL1
Fluperamide: inhibitor of OPRL1, OPRM1
fentanyl: agonist of OPRM1; drug s of OPRM1
SureCN9880671: antagonist of OPRM1; drug s of OPRM1
CHEMBL143592: inhibitor of OPRM1
Methadyl acetate: agonist of OPRM1; drug s of OPRM1
AGN-PC-04QCAA: agonist of OPRM1; drug s of OPRM1
Naloxegol: drug s of OPRM1
Naxifylline (USAN/INN): agonist of OPRM1
CHEMBL209751: inhibitor of OPRM1
CHEMBL560511: agonist of OPRM1; drug s of OPRM1
Finibron: agonist of OPRM1; drug s of OPRM1
CHEMBL1417: inhibitor of OPRM1
Naltrexone methiodide: inhibitor of OPRM1
Diphenoxylate hydrochloride: agonist of OPRM1; drug s of OPRM1
DC6S: inhibitor of OPRM1
CHEMBL437682: inhibitor of OPRM1
Ethylmorphine: agonist of OPRM1
KNT-5: inhibitor of OPRM1
ANILERIDINE: agonist of OPRM1; drug s of OPRM1
Tramadol: multitarget of OPRM1; agonist of OPRM1; drug s of OPRM1
